ARAF (A-Raf proto-oncogene, serine/threonine kinase)
Homo sapiens, KEA3, NetworKIN library

Content: substrates predicted by NetworKIN

Predicted substrates (117):
MAP2K1 RAF1 ASS1 PRKCQ MAPK1 KSR1 SRRM1 MIR1236 UXT FES RAPGEF6 NSMF CDC25C SUPT5H PRKCH PLA2G4A RAP1A RPTOR JADE3 HERC1 YES1 TP53 CSNK1D YWHAQ BAD
STK11 USP11 CAMK2B RASGRP3 CPS1 IQGAP2 MTOR SLC3A2 MAP2K2 RAPGEF4 RASGRP1 CD44 PRKCG LNPEP YWHAB FOS AMPD3 SRSF6 DYNC1H1 PRKCE AJUBA ARAF CSN3 ESR1 IQGAP1
SRC ARHGEF7 HRAS RASSF1 RIN1 IRS1 PIK3R1 POLR2A FYN USP16 SMG1 DLGAP1 CDC25A RAPGEF2 SSRP1 TSC1 MAP3K1 MYO18A RGS12 SYN1 MPP1 SRSF5 IGF1R CDC25B RASGRF1
NCBP1 CCNT2 DHX9 UBA1 PBK DMWD ZHX2 PDGFRB SOS1 HSPA4 ERBB3 SRSF2 CDK16 YWHAH AGPS TSC2 NEFL CTNNB1 NCBP2 SLC9A7 MAPK3 YWHAZ MAPK14 TCEA1 PCF11
PIK3C2A NOS1AP FTSJ1 SUPT16H PRKCA AKT1 PRKCD PRPF6 BCKDK TBC1D4 TERF2IP BRAF MAP3K8 RBM10 ITGA4 CRTC2 TBC1D25
